Transcription factor: HLF (HLF transcription factor, PAR bZIP family member) (part 1 of 2)
Species: Homo sapiens
Database: UniBind robust binding sites
Method: ChIP-seq peaks with a well-placed motif match, within 1000 bases of a transcription start site; from most of the collection's experiments

Genes with a site, most supported first (4012):
LINC01409, ISG15, HES4, CDK11B, FO704657.1, CDK11A, ENSG00000227775, NADK, GNB1, GNB1-DT, AL139246.4, ENSG00000287828, KCNAB2, ICMT, ICMT-DT, GPR153, NOL9, TAS1R1, PER3, ERRFI1, ENSG00000238290, ENSG00000227634, RERE, GPR157, LINC02606,
CLSTN1, CASZ1, TARDBP, ANGPTL7, DISP3, AGTRAP, ENSG00000276470, CASP9, ENSG00000235084, ENSG00000237301, SRARP, HSPB7, ENSG00000291077, SPATA21, CROCCP3, MST1L, ENSG00000290851, BX284668.6, ENSG00000290122, ALDH4A1, UBR4, EMC1-AS1, PLA2G2A, AL139254.3, RNU7-200P,
ENSG00000285794, CDC42, ENSG00000285752, PITHD1, ELOA-AS1, GALE, FUCA1, STPG1, RCAN3, CLIC4, ENSG00000284657, RSRP1, AL031432.3, RHCE, MACO1, PAQR7, Y_RNA, HMGN2, RPS6KA1, MIR1976, ZDHHC18, ENSG00000289554, SLC9A1, FAM76A, AL020997.5,
SMPDL3B, AL353622.2, PHACTR4, ENSG00000229388, EPB41, AL357500.1, PTPRU, TINAGL1, ENSG00000229167, PEF1, ENSG00000235790, AC114488.3, EIF3I, TMEM234, AL031602.2, AZIN2, KIAA0319L, TFAP2E-AS1, TRAPPC3, OSCP1, MRPS15, CSF3R, MTF1, INPP5B, PPIEL,
HPCAL4, ENSG00000228477, RPL21P20, SMAP2, ENSG00000290111, ZFP69B, ZFP69B-DT, EXO5, ENSG00000238287, NFYC, MIR30E, LOC100128362, AL391730.2, CTPS1, ENSG00000287587, FOXJ3, LOC124904721, B4GALT2, DMAP1, ERI3, RNU5F-1, BEST4, PLK3, EIF2B3, PRDX1,
GPBP1L1, MAST2, ENSG00000232467, TSPAN1, NSUN4, CYP4A11, LINC00853, ENSG00000225506, SPATA6, ENSG00000225671, TXNDC12, BTF3L4, ENSG00000233664, LOC100652967, ENSG00000227644, SLC25A3P1, NDC1, TTC22, ENSG00000233203, ENSG00000260971, LINC01767, PRKAA2, DAB1-AS1, ENSG00000283445, AL136985.1,
ENSG00000237352, NFIA, NFIA-AS1, PATJ, ENSG00000271200, RPSAP65, ENSG00000286429, PGM1, AL445205.1, AK4, ENSG00000224570, PDE4B, MIER1, SLC35D1, IL23R, ENSG00000235200, DIRAS3, ARL5AP3, CTH, AL513166.1, LHX8, ENSG00000230863, ACADM, SAMD13, SPATA1,
GNG5, CTBS, ENSG00000284882, MCOLN3, AL121989.1, LRRC8B, AL161797.1, ZNF644, CDC7, EPHX4, ENSG00000289483, DIPK1A, ENSG00000289544, TMED5, CCDC18, ENSG00000224093, BCAR3, F3, ENSG00000288736, CNN3, PTBP2, PALMD, ENSG00000231996, AGL, AL445928.2,
CDC14A, LOC101928334, CLCC1, PSRC1, MYBPHL, SORT1, PSMA5, AMIGO1, GNAI3, ENSG00000290117, AL450468.1, STRIP1, LOC105378895, LRIF1, AL360270.3, DENND2D, RNU6-792P, TMIGD3, ADORA3, KCND3, LRIG2, LRIG2-DT, ENSG00000225650, BCAS2, NRAS,
CSDE1, TENT5C, TENT5C-DT, PHGDH, LOC124904631, RNVU1-19, AC253572.2, RNVU1-4, AL592494.1, EMBP1, AL592494.2, RNVU1-15, RNVU1-26, LINC01145, ENSG00000281571, LOC124904613, LOC124904634, RNVU1-2, MIR6077, RNVU1-3, ENSG00000274020, ENSG00000280649, ENSG00000285062, RNVU1-24, ENSG00000274265,
ENSG00000289614, ENSG00000206828, LINC00869, OTUD7B, VPS45, ENSG00000285184, RPRD2, MCL1, LOC107985203, ENSA, LOC112268239, ARNT, SETDB1, ANXA9, CDC42SE1, MLLT11, LYSMD1, ZNF687, ZNF687-AS1, SELENBP1, POGZ, SNX27, RORC, HRNR, S100A6,
S100A16, CHTOP, ENSG00000271853, AL162258.2, ILF2, SLC39A1, CREB3L4, HAX1, IL6R, ADAR, PMVK, AL451085.1, SHC1, CKS1B, MIR4258, EFNA1, CLK2, GON4L, SYT11, HDGF, PRCC, RNA5SP60, DUSP23, F11R, ENSG00000228917,
PFDN2, NIT1, NR1I3, FCRLA, ATF6, ATF6-DT, OLFML2B, NOS1AP, UAP1, ENSG00000259788, RGS4, ENSG00000215838, AL451074.5, AL358115.1, DUTP6, ADCY10, MPC2, TIPRL, ATP1B1, ENSG00000289466, FMO4, SRP14P4, TNFSF4, RABGAP1L-AS1, RABGAP1L,
CACYBP, LOC105371622, TNR, ENSG00000120341, ANGPTL1, FAM20B, LOC124900432, RPS24P5, AL390718.1, ENSG00000230124, AL390856.1, TEDDM1, ENSG00000289732, RGL1, COLGALT2, TSEN15, RNU7-183P, PDC-AS1, RGS2-AS1, GLRX2, ENSG00000233040, ENSG00000229747, DDX59, DDX59-AS1, TMEM9,
AC096677.2, ENSG00000214796, ACTG1P25, ENSG00000291234, RABIF, KLHL12, SNRPE, REN, PLEKHA6, PPP1R15B, ENSG00000288934, LOC124900453, C4BPB, RNU5A-8P, AL034351.3, TRAF5, LINC02608, PPP2R5A, AC092803.1, AC092803.4, ATF3, ANGEL2, EPRS1, HHIPL2, FAM177B,
LOC105372984, AC138393.3, SEPTIN7P13, FBXO28, LOC102723834, LIN9, ENSG00000287627, CDC42BPA, MRPL55, GUK1, TRIM11-AS1, TRIM11, H2AC25, H2BC26, ENSG00000271399, CCSAP, AGT, LOC105373170, RAC1P7, LINC01354, ENSG00000289057, AL160408.2, ENSG00000228044, LINC01132, ENSG00000289377,
LNCATV, LINC01348, ENSG00000233018, B3GALNT2, RYR2, FH, OPN3, CHML, AL133390.1, ENSG00000224727, AKT3, ZBTB18, ENSG00000289055, DESI2, HNRNPU, BX323046.1, SMYD3-AS1, CHCHD4P5, RNU6-1283P, TFB2M, CNST, AHCTF1, ZNF670-ZNF695, ZNF670, ZMYND11,
AL441943.1, AKR1C4, AL355303.2, AL355303.1, UCN3, AL365356.1, AL596094.1, RPL32P23, ITIH5, ENSG00000289897, CELF2-AS2, PHYH, FAM107B, CDNF, HSPA14, MSANTD7, MEIG1, ENSG00000228312, ENSG00000228181, MINDY3, RSU1, LOC105376435, HACD1, CACNB2, NSUN6,
MIR1915, MLLT10, SKIDA1, ARHGAP21, LRRC37A6P, ENSG00000290843, MPP7, RNU6-598P, EEF1A1P39, ENSG00000241621, MAP3K8, ENSG00000289874, AL590068.1, ZEB1-AS1, ENSG00000237797, ENSG00000289412, RNU7-22P, CREM, SEPTIN7P9, ZNF33B, LOC105378268, HNRNPF, ENSG00000230555, AL137026.1, DEPP1,
NCOA4, RPL23AP61, SHLD2P1, ENSG00000289299, MAPK8, ASAH2, A1CF, LOC105378305, ENSG00000285958, CISD1, ENSG00000289834, ARID5B, JMJD1C, AC022387.2, LRRTM3, ENSG00000289325, DNAJC12, DDX21, SUPV3L1, HKDC1, HK1, MACROH2A2, AIFM2, PPA1, RNU7-38P,
SPOCK2, DDIT4, DDIT4-AS1, MICU1, USP54, ENSG00000236797, LRMDA, AC010997.2, RN7SL284P, RPS24, PPIF, LINC02679, PLAC9, MAT1A, DYDC2, PRXL2A, GHITM, RGR, MINPP1, MIR4678, ENSG00000286445, PTEN, IFIT1, MIR107, PANK1,
PANK1-AS1, PCGF5, KIF11, RBP4, FRA10AC1, AL389885.1, ENSG00000235746, ALDH18A1, CC2D2B, ENTPD1-AS1, TM9SF3, RNA5SP324, LCOR, Metazoa_SRP, RRP12, AL355490.2, GOT1, GOT1-DT, SLC25A28, ENSG00000260475, OLMALINC, ENSG00000289301, SLF2, AL138762.1, AL133387.1,
NOLC1, NT5C2, PDCD11, ATP5MK, SH3PXD2A, GSTO1, MXI1, PDCD4, ENSG00000203497, GPAM, ACSL5, ZDHHC6, VTI1A, CCDC186, MIR2110, ABLIM1, TRUB1, AL513324.1, RAB11FIP2, LINC02944, FGFR2, ATE1, TACC2, RNU6-728P, AC068058.1,
FAM53B, EDRF1, EDRF1-DT, AL158835.2, C10orf90, AL390763.1, PPP2R2D, STK32C, ENSG00000289568, ENSG00000255533, IFITM2, ENSG00000288681, SIGIRR, PNPLA2, ENSG00000230980, RPL26P30, SNORA54, CARS1, AC108448.3, ZNF195, TSSC2, NUP98, PGAP2, OR52J3, OR51I2,
TRIM22, ENSG00000234895, HPX, PPFIBP2, STK33, ZNF143, ZNF143-AS1, WEE1, SBF2, IRAG1-AS1, CTR9, EIF4G2, LOC101928053, ZBED5, ZBED5-AS1, AC124276.1, AC013549.3, PIK3C2A, NCR3LG1, AC124798.2, SAA2, RNA5SP333, SAA2-SAA4, PRMT3, FANCF,
ANO3, LGR4, LIN7C, BDNF-AS, RCN1, PRRG4, HIPK3, FBXO3, LINC02722, NAT10, SLC1A2, TRIM44, RAG2, API5, TTC17, AC087276.2, AC068205.1, ENSG00000254512, ENSG00000283483, ALKBH3, ENSG00000246250, ALKBH3-AS1, AC087521.3, ENSG00000275725, AC044839.2,
ENSG00000289990, AC127035.1, AMBRA1, DDB2, AGBL2, FNBP4, OR5M4P, CNOT12, AP000781.1, ENSG00000254979, RN7SL605P, ZDHHC5, MED19, TMX2, TMX2-CTNND1, ENSG00000290827, OR5BL1P, ZFP91, ENSG00000255073, AP001350.1, ENSG00000255265, FAM111A, FAM111A-DT, LOC100422399, MS4A3,
ENSG00000279246, SAXO4, MYRF-AS1, FADS1, MIR1908, AP003306.1, AP003306.2, AP003064.1, AP001363.2, WDR74, SLC22A8, SLC22A9, PLAAT5, COX8A, ENSG00000256100, ESRRA, SLC22A12, EHD1, ATG2A, ZNHIT2, AP003068.3, ENSG00000278952, ENSG00000254455, FRMD8, ENSG00000279243,
AP000769.6, MALAT1, AP000769.2, TALAM1, PCNX3, OVOL1, ENSG00000256349, SPTBN2, PC, C11orf86, ENSG00000179038, RPS6KB2, LINC02754, CHKA, ENSG00000255236, SMIM38, MYEOV, LINC02953, ENSG00000255606, AP000879.2, PPFIA1, ENSG00000255539, SHANK2, AP003783.1, DHCR7,
CLPB, FCHSD2, P2RY6, ARHGEF17, FAM168A, RAB6A, AP002770.1, P4HA3, KCNE3, POLD3, RNF169, ENSG00000255136, THAP12, GVQW3, EMSY, EMSY-DT, TSKU, AP003119.3, PAK1, AP003680.1, ALG8, KCTD21-AS1, NARS2, DLG2, TMEM126B,
CCDC83, ENSG00000279742, AP003128.1, FZD4, FZD4-DT, TMEM135, CTSC, LOC101929174, ENSG00000279304, SLC36A4, TAF1D, BKGD, ENSG00000284057, MED17, CEP57, CCDC82, JRKL, ANGPTL5, YAP1, RPS6P17, TMEM123, DCUN1D5, DYNC2H1, CARD16, MSANTD4,
AASDHPPT, KBTBD3, SMARCE1P1, C11orf65, ZC3H12C, HOATZ, C11orf52, CRYAB, TEX12, ENSG00000254638, REXO2, AP000462.1, CADM1, APOA5, LNC-RHL1, APOA1, SIK3, AP000936.1, FXYD2, FXYD6-AS1, CD3D, AP001267.2, PHLDB1, CXCR5, MFRP,
USP2-AS1, NECTIN1, TRIM29, LOC101929227, SC5D, SORL1-AS1, BLID, MIR100HG, AP000926.2, OR10G8, OR8B5P, ENSG00000255045, TMEM218, KRT18P59, ENSG00000289631, CHEK1, DDX25, PUS3, ENSG00000255188, PRDM10, PRDM10-DT, ENSG00000274197, ZBTB44, ZBTB44-DT, ENSG00000254842,
SNX19, MIR3649, LINC02371, ITFG2, ITFG2-AS1, ENSG00000258325, ENSG00000250770, KCNA6-AS1, RN7SL69P, CD9, MLF2, LRRC23, C1S, C1RL, C1RL-AS1, ACSM4, SLC2A14, ENSG00000290484, NECAP1, ENSG00000279865, SMIM10L1, AC134349.1, ENSG00000271215, APOLD1, ATF7IP,
DERA, MGST1, PLEKHA5, AEBP2, EEF1A1P4, SPX, AC008250.2, ENSG00000256774, BCAT1, ENSG00000255921, AC087239.1, ENSG00000289928, AC022509.4, ENSG00000271418, PPFIBP1, PTHLH, AC012150.1, FAR2-AS1, ENSG00000257599, ENSG00000258202, LINC00941, SINHCAF, FLJ13224, ENSG00000256159, RNU5F-4P,
ETFBKMT, ENSG00000256372, RESF1, ENSG00000255760, FGD4, LOC100420981, AC084824.3, YARS2, AC087588.3, AC087588.2, PKP2, LOC124900327, PRICKLE1, PUS7L, IRAK4, ENSG00000273015, SLC38A1, SLC38A4-AS1, AC025031.4, LOC124902923, LOC124900322, RAPGEF3, ZNF641, AC090115.1, ENSG00000197376,
DRC2, RPL32P27, ENSG00000277672, DNAJC22, ENSG00000258104, TMBIM6, FAIM2, ENSG00000257246, SCN8A, NR4A1, KRT8, SPRYD3, IGFBP6, ENSG00000257808, SP1, MAP3K12, TARBP2, CALCOCO1, LINC03233, OR6C76, OR6C68, AC009779.5, ORMDL2, SARNP, AC034102.8,
MYL6, RNF41, ENSG00000144785, CNPY2, SDR9C7, MYO1A, NAB2, SHMT2, AC137834.2, INHBE, ARHGAP9, MARS1, MIR616, TSPAN31, AC025165.4, CTDSP2, LINC03235, ATP23, LRIG3, LRIG3-DT, AC078962.3, ENSG00000280320, TMBIM4, ENSG00000228144, CAND1,
LINC02421, AC022511.1, NUP107, LOC100507250, CPM, CPSF6, RAB3IP, TSPAN8, RAB21, ENSG00000236333, CAPS2, KRR1, LNCOG, RN7SKP172, ENSG00000257894, METTL25, CCDC59, AC089998.4, RASSF9, AC010201.3, LINC01619, BTG1, ENSG00000245904, PLEKHG7, AC138123.1,
ENSG00000257512, SOCS2, SOCS2-AS1, HAL, ENSG00000257878, CDK17, APAF1, IKBIP, MIR1827, GAS2L3, AC138360.1, AC010205.1, CHPT1, DRAM1, WASHC3, TTC41P, HSP90B1, MIR3652, AC089983.2, RFX4, RNA5SP371, SART3, ISCU, LOC124900333, ENSG00000280110,
DAO, ACACB, IFT81, VPS29, PPP1CC, ENSG00000279925, SH2B3, ERP29, TRAFD1, SLC8B1, PLBD2, AC130895.1, AC079384.2, ENSG00000257465, WSB2, PEBP1, LOC124900328, RNU4-2, RNU4-1, ENSG00000239881, COX6A1, ENSG00000111780, COQ5, ENSG00000279001, LINC01089,
HPD, PSMD9, ENSG00000256950, MLXIP, ENSG00000257097, ENSG00000289831, RSRC2, HCAR2, HCAR3, HCAR1, ABCB9, OGFOD2, ENSG00000256028, MPHOSPH9, MTRFR, TMED2, ENSG00000247373, ENSG00000279071, RPL22P19, DHX37, LINC00939, LINC02826, AC079949.3, ADGRD1, GJB2,
IFT88, LOC105370103, ENSG00000233780, SKA3, MRPL57, MIPEPP3, LOC101928764, ENSG00000234685, ENSG00000262619, LINC00327, ENSG00000234627, PARP4, ENSG00000279695, RN7SL741P, AL160035.1, RPL21, ENSG00000234772, ENSG00000275294, URAD, RN7SL272P, SLC7A1, LINC00297, ENSG00000225039, UBE2L5, FRY,
ENSG00000237637, N4BP2L1, N4BP2L2, ENSG00000234535, RFXAP, SUPT20H, ENSG00000215483, MRPS31, SLC25A15, KBTBD7, VWA8, VWA8-AS1, ENSG00000226519, SMIM2-AS1, ENSG00000289852, ENSG00000280357, TPT1, ENSG00000170919, AL138963.4, ENSG00000229303, SIAH3, CPB2, AL157369.1, ITM2B, ENSG00000176124,
DLEU2, ENSG00000276089, INTS6-AS1, DHRS12, ENSG00000231856, TMEM272, ENSG00000285444, UTP14C, ENSG00000285323, ENSG00000230142, ENSG00000237849, KLF5, AL353660.1, RNY1P5, LMO7, ENSG00000223458, LOC780529, POU4F1, OBI1, LINC01038, DZIP1, UGGT2, ENSG00000234267, MBNL2, ENSG00000217686,
ENSG00000234168, AL137139.2, AL355338.1, GGACT, TEX30, ERCC5, ABHD13, LIG4, LINC03082, ING1, AL356740.3, OR4K5, OR11P1P, ENSG00000238344, CCNB1IP1, PARP2, AL355075.4, RPPH1, OSGEP, APEX1, PIP4P1, PNP, ANG, RNASE4, RNASE2,
METTL17, AL161668.1, TRAV2, LOC100419912, PSMB5, HOMEZ, PABPN1, AL135999.3, NRL, FOXG1, ENSG00000257126, LINC01551, AP4S1, AL352984.1, SPTSSA, RPL23AP70, AL133163.2, NFKBIA, PTCSC3, SLC25A21, SLC25A21-AS1, LOC112268136, PNN, PNN-AS1, FBXO33,
LOC105370460, ENSG00000258387, DOCK11P1, TOGARAM1, MIS18BP1, RN7SL2, AL627171.1, ENSG00000282885, ENSG00000214900, CDKL1, RTRAF, GNPNAT1, GNPNAT1-DT, LINC02331, CGRRF1, PSMA3-AS1, ENSG00000180189, TOMM20L, ENSG00000258658, PCNX4, PCNX4-DT, SNAPC1, MTHFD1, ENSG00000289290, FNTB,
FUT8, PALS1, ATP6V1D, EIF2S1, RDH12, AL133313.1, ZFP36L1, ENSG00000289626, ACTN1, EXD2, SRSF5, SLC10A1, ENSG00000258689, TMEM183AP4, SIPA1L1, AC004828.2, RBM25, ENSG00000258813, ENSG00000133961, AC005280.1, MIDEAS, ENSG00000270576, AC005520.5, BBOF1, ENTPD5,
ALDH6A1, LIN52, ABCD4, ENSG00000258769, ENSG00000222604, FCF1, AREL1, JDP2, ENSG00000259319, ENSG00000289918, AC008050.1, AF111169.2, NOXRED1, STON2, RNU6-835P, SPATA7, PTPN21, CALM1, AL512791.1, LINC02321, DGLUCY, FBLN5, AL133240.1, GOLGA5, LINC02287,
FAM181A, FAM181A-AS1, AL049839.3, ENSG00000258805, AL356017.1, SCARNA13, AL355097.1, RPS2P3, ENSG00000275161, LOC124903387, ENSG00000258404, LINC00239, PPP2R5C, ENSG00000259088, AL118558.3, ENSG00000289482, ZNF839, ANKRD9, RN7SL546P, EXOC3L4, IGHVIII-67-4, NIPA2, GOLGA6L2, ENSG00000224078, PWAR1,
LINC02352, SLC12A6, TMCO5A, LINC01852, ENSG00000175779, LOC105370777, AC013652.2, FSIP1, LOC105370941, BMF, KNSTRN, IVD, KNL1, RAD51, RAD51-AS1, GCHFR, ZFYVE19, CHAC1, MAPKBP1, LOC105370792, ZNF106, ENSG00000281269, TMEM62, TUBGCP4, ZSCAN29,
ENSG00000262560, CTDSPL2, SPG11, TRIM69, ENSG00000259418, AFG2B, LOC124900354, SHC4, EID1, RN7SL494P, RNA5SP395, RPS13P8, AC023906.3, ARPP19, ENSG00000280362, RSL24D1, PIGB, PIGBOS1, DNAAF4, RFX7, TCF12, ENSG00000260870, CGNL1, AQP9, AC018904.2,
SLTM, ENSG00000273721, ENSG00000291020, TLN2, TPM1, ENSG00000259459, USP3-AS1, HERC1, SNX1, CIAO2A, PCLAF, ENSG00000259316, SLC51B, RNU5B-1, SLC24A1, DENND4A, ENSG00000289992, DIS3L, DIS3L-AS1, MAP2K1, LINC01169, C15orf61, IQCH-AS1, ENSG00000260109, CLN6,
ENSG00000271232, MIR4312, THAP10, LRRC49, SENP8, PKM, HEXA, HEXA-AS1, ENSG00000260729, TMEM202, ENSG00000271072, NEO1, ENSG00000280309, AC090826.2, ENSG00000260103, AC012435.3, CSK, MIR631, AC105137.2, SIN3A, SNX33, IMP3, CIMAP1C, FBXO22, TMEM266-AS1,
ISL2, RCN2, HMG20A, PEAK1, LOC105370906, IDH3A, ENSG00000279235, MTHFS, AC015871.7, ENSG00000288592, TLNRD1, ENSG00000277782, IL16, EFL1, UBE2Q2P2, HOMER2, UBE2Q2P1, LINC00933, ENSG00000291028, AC087286.1, ISG20, FANCI, TICRR, PLIN1, AP3S2,
SEMA4B, CRTC3, LINC01585, LOC105370969, UNC45A, ENSG00000289066, AC106028.2, AC106028.4, CHD2, AC012409.1, NR2F2, NR2F2-AS1, FAM169BP, TTC23, LRRC28, MEF2A, LYSMD4, SPATA41, LOC124903567, LINC02348, ENSG00000260803, ENSG00000226942, MPG, HBZ, HBZP1,
UBE2I-AS1, AL031710.2, LINC00254, ENSG00000289722, RNPS1, ENSG00000260778, MIR3178, PRSS41, TNFRSF12A, CLDN6, LINC00921, ENSG00000290183, AC025283.2, NAA60, ENSG00000263212, TFAP4, PAM16, ROGDI, ENSG00000285952, PPL, C16orf89, ENSG00000140650, HAPSTR1, AC012178.1, ENSG00000261617,
AC131649.1, NUBP1, ENSG00000289073, AC007014.2, PRM2, MIR548H2, ZC3H7A, GSPT1, LOC105371090, LINC02186, RRN3, AC026401.1, NDE1, MARF1, MIR484, COQ7, COQ7-DT, LOC124903658, ACSM2A, ACSM2B, LYRM1, DCUN1D3, ERI2, RNU6-196P, RNU6-1005P,
RRN3P1, ENSG00000260247, SLC5A11, AC109449.1, IL21R, SGF29, NPIPB8, AC145285.6, ENSG00000103472, ENSG00000284671, AC009133.4, RNU7-61P, ENSG00000280211, BCL7C, AC135048.2, ZNF668, ZNF646, AC009088.1, ARMC5, AC026471.1, RUSF1, RUSF1-DT, AC074050.2, CLUHP3, BCAP31P1,
ENSG00000279509, LONP2, SIAH1, SYNAGE, ACTG1P16, ENSG00000279722, AKTIP, MMP2, CES1, CES5A, AC092140.1, ENSG00000260549, ENSG00000291105, SLC12A3, HERPUD1, AC009090.1, ADGRG3, ENSG00000260186, SLC38A7, ENSG00000259864, TK2, AC027682.4, ACD, PARD6A, SLC12A4,
SLC7A6, SLC7A6OS, PRMT7, ENSG00000260914, CYB5B, AC012321.1, NQO1-AS1, DDX19B, ENSG00000260537, COG4, SF3B3, IL34, ZNF23, ENSG00000247324, CHST4, PHLPP2, AC009097.4, AC009097.3, ATXN1L, IST1, AC009087.1, LINC01572, ENSG00000279591, PSMD7, PSMD7-DT,
RNU6-237P, GLG1, ZNRF1, LDHD, AC099508.2, ZFP1, GABARAPL2, ENSG00000166848, DUXB, LINC02131, NUDT7, AC079414.3, ATMIN, ENSG00000260213, PKD1L2, COTL1, LINC02139, LINC01082, MAP1LC3B, ENSG00000260498, RNF166, CDT1, ENSG00000256982, ANKRD11, URAHP,
DOC2B, TIMM22, WDR81, MIR22HG, SERPINF1, AC090617.2, METTL16, ASPA, MINK1, GP1BA, RNF167, SLC25A11, ASGR2, TNFSF12, TNFSF12-TNFSF13, TNFSF13, AC016876.3, EIF4A1, ENSG00000264772, SNORA48, CD68, ENSG00000288748, ENSG00000288929, CYB5D1, NAA38,
ENSG00000279174, PER1, AURKB, PFAS, RPL26, ENSG00000263809, MYH10, USP43, AC118755.2, GAS7, AC005291.1, SCO1, ADPRM, LINC02093, AC005703.7, TEKT3, UBB, RNASEH1P2, AC104024.3, SREBF1, EVPLL, ENSG00000205266, MFAP4, ALDH3A1, SPECC1,
SPECC1-DT, USP22, DHRS7B, AC233702.5, LINC03146, NOS2, ENSG00000263788, AC061975.4, VTN, SLC13A2, FOXN1, RSKR, AC005726.1, NEK8, FAM222B, AC138207.4, AC079915.1, MIR365BHG, RHOT1, LNCMB1, H2BN1, ENSG00000280349, LIG3, RFFL, AP2B1,
AC015849.2, CCL16, ENSG00000275688, CCL15, DUSP14, ENSG00000289110, MRPL45, PIP4K2B, RPL23, SNORA21, LASP1, ORMDL3, THRA, CASC3, CCR7, KRTAP3-1, KRTAP2-3, TBC1D3P7, EIF1, KLHL10, DNAJC7, STAT3, HSD17B1P1, HSD17B1, COASY,
PLEKHH3, LOC124900400, BRCA1, NBR2, NBR1, ENSG00000267002, ENSG00000267340, ETV4, CFAP97D1, MPP2, LSM12, HDAC5, TMUB2, ASB16-AS1, ENSG00000267634, AC005180.1, ARHGAP27, PLEKHM1, KANSL1, KANSL1-AS1, MIR5089, ENSG00000291209, ITGB3, ENSG00000259753, ENSG00000228782,
ENSG00000291120, AC018521.2, SNX11, CALCOCO2, ATP5MC1, MIR6129, ENSG00000250282, AC021491.4, ANKRD40, ENSG00000278963, ANKRD40CL, ENSG00000279089, TOM1L1, LOC100418888, AC015912.1, MSI2-AS1, CUEDC1, MKS1, LOC105371841, RNF43, ENSG00000285897, ENSG00000290039, RNVU1-34, RAD51C, ENSG00000265313,
RNU6-450P, APPBP2, ENSG00000259349, ENSG00000267678, MRC2, LOC107985020, AC080038.2, AC005828.3, AC005828.4, CCDC47, DDX42, SMARCD2, DDX5, ENSG00000265982, NOL11, KPNA2, AC007780.1, MAP2K6, ENSG00000267653, ENSG00000230258, LINC00469, GPRC5C, TRIM80P, SUMO2, MIF4GD,
MIF4GD-DT, GRB2, ENSG00000265342, UNC13D, WBP2, SPHK1, CYGB, AC015802.5, SNHG16, AC015802.4, SNORD1C, AC015802.1, LOC122455342, ENSG00000267084, RNU6-97P, SNHG20, AC111182.1, TK1, AFMID, ENSG00000267737, PGS1, USP36, LGALS3BP, CBX4, LINC01979,
ENSG00000290024, BAIAP2, MIR1250, CEP131, ACTG1, P4HB, PYCR1, AC132938.2, AC130371.1, QTGAL, ENOSF1, AP001025.1, ENSG00000263460, TGIF1, AP002478.2, ZBTB14, LOC121725015, LOC124900409, PTPRM, AP001094.2, NDUFV2, ENSG00000265257, ENSG00000266955, ENSG00000280302, ENSG00000289550,
SPIRE1, ENSG00000267239, RNMT, MIMS1, RPL36AP49, AC015878.2, ESCO1, LOC124900411, MIB1, AC027449.1, RPS4XP18, RBBP8, AC090912.1, MIR4741, AC011731.1, RIOK3, AC007922.3, U3, RNF138, ENSG00000265008, MAPRE2, LOC101927857, MIR5583-1, MIR5583-2, ZBTB7C,
CTIF, ENSG00000279629, ENSG00000267322, RPLP0P11, MAPK4, MRO, MEX3C, MBD2, POLI, C18orf54, STARD6, CCDC68, LOC124904382, NARS1, NEDD4L, ENSG00000267597, PIGN, RELCH, ENSG00000289724, SERPINB8, LOC105372165, PRPF19P1, AC110597.1, AC090337.2, AC026585.1,
ENSG00000279221, RTTN, LOC105372180, SOCS6, LINC01909, RPS2P6, LOC105372188, ZNF516-AS1, ENSG00000266256, CCND3P2, ATP9B, AC021594.2, ENSG00000267530, LOC101928450, ABCA7, ENSG00000279753, ARHGAP45, NDUFS7, REEP6, PCSK4, TCF3, ATP8B3, CSNK1G2, MKNK2, PLEKHJ1,
SF3A2, MIR6789, TIMM13, MIR7850, AC092068.1, SGTA, EEF2, ZBTB7A, CHAF1A, HDGFL2, AC011498.1, FUT3, FUT5, TRIP10, GPR108, MIR6791, ARHGEF18, ENSG00000267852, TIMM44, AC010336.8, CCL25, MIR4999, ENSG00000290719, ZNF426, ZNF426-DT,
RPS4XP22, AC011511.3, CDKN2D, ILF3, ILF3-DT, DNM2, MIR638, ANGPTL8, ENSG00000267174, PLPPR2, SWSAP1, AC024575.1, ZNF627, ENSG00000289985, ENSG00000220949, ZNF439, ZNF433-AS1, ENSG00000213297, ZNF625, ENSG00000196826, ENSG00000230310, ZNF564, DHPS, ENSG00000285589, GET3,
DNASE2, AC020934.2, MIR6515, ENSG00000267598, RFX1, AC022098.4, ENSG00000268564, HACL2, BRD4, LOC124904643, KLF2-DT, ABHD8, MRPL34, B3GNT3, SSBP4, REX1BD, AC092067.1, GATAD2A, ZNF101, ZNF14, ENSG00000267693, ENSG00000266904, ZNF56P, ZNF682, ZNF486,
ZNF737, ZNF626, ENSG00000269110, ZNF430, ZNF714, ZNF431, ZNF493, ZNF100, ENSG00000269837, AC092329.4, ZNF91, LINC01224, ENSG00000275201, ENSG00000268455, LINC00662, ENSG00000280061, CEBPG, LSM14A, ENSG00000252230, ZNF181, AC020910.5, LINC02965, ZNF30, ENSG00000270876, HPN-AS1,
ENSG00000285526, ENSG00000221857, FXYD1, ENSG00000279619, FFAR3, LIN37, PRODH2, SDHAF1, TBCB, ZNF566, ZNF566-AS1, ZNF382, ZNF420, AC010632.1, ZNF585A, ZFP30, ZNF573, ENSG00000267422, YIF1B, SIRT2, NFKBIB, PAF1, MED29, ENSG00000187534, AKT2
